urea transmembrane transporter activity
Saccharomyces cerevisiae S288C, Gene Ontology annotations

Enables the transfer of urea from one side of a membrane to the other. Urea is the water soluble compound H2N-CO-NH2.

Identifier: GO:0015204
Parent terms: is a transmembrane transporter activity
Aspect: molecular function
Evidence codes: IBA biological aspect of ancestor; IEA electronic annotation; IMP mutant phenotype

Genes annotated directly (1):
- DUR3 (Dur3p): enables, IMP PMID:8335627; IEA; IBA
